Organism: Homo sapiens
Source: miEAA, TissueAtlas mature

microRNAs (874):
hsa-let-7a-3p, hsa-let-7a-5p, hsa-let-7b-5p, hsa-let-7c-5p, hsa-let-7d-3p, hsa-let-7d-5p, hsa-let-7e-5p, hsa-let-7f-5p, hsa-let-7g-5p, hsa-let-7i-5p, hsa-miR-1-3p, hsa-miR-100-5p, hsa-miR-101-3p, hsa-miR-101-5p, hsa-miR-103a-3p, hsa-miR-106b-5p, hsa-miR-107, hsa-miR-10a-5p, hsa-miR-10b-3p, hsa-miR-1180-3p, hsa-miR-1181, hsa-miR-1182, hsa-miR-1183, hsa-miR-1185-1-3p, hsa-miR-1185-2-3p,
hsa-miR-1202, hsa-miR-1203, hsa-miR-1207-5p, hsa-miR-1208, hsa-miR-122-5p, hsa-miR-1224-5p, hsa-miR-1225-5p, hsa-miR-1226-5p, hsa-miR-1227-5p, hsa-miR-1228-3p, hsa-miR-1228-5p, hsa-miR-1229-3p, hsa-miR-1229-5p, hsa-miR-122b-3p, hsa-miR-1233-5p, hsa-miR-1234-3p, hsa-miR-1236-5p, hsa-miR-1237-3p, hsa-miR-1237-5p, hsa-miR-1238-3p, hsa-miR-1238-5p, hsa-miR-124-3p, hsa-miR-1246, hsa-miR-1247-3p, hsa-miR-1249-3p,
hsa-miR-1250-5p, hsa-miR-1255b-5p, hsa-miR-1258, hsa-miR-125a-3p, hsa-miR-125a-5p, hsa-miR-125b-1-3p, hsa-miR-125b-2-3p, hsa-miR-125b-5p, hsa-miR-126-3p, hsa-miR-126-5p, hsa-miR-1260a, hsa-miR-1260b, hsa-miR-1261, hsa-miR-1266-5p, hsa-miR-1268a, hsa-miR-1268b, hsa-miR-127-3p, hsa-miR-127-5p, hsa-miR-1270, hsa-miR-1273c, hsa-miR-1275, hsa-miR-1276, hsa-miR-128-3p, hsa-miR-1281, hsa-miR-1284,
hsa-miR-1285-3p, hsa-miR-1285-5p, hsa-miR-1287-5p, hsa-miR-1288-3p, hsa-miR-129-1-3p, hsa-miR-129-2-3p, hsa-miR-129-5p, hsa-miR-1290, hsa-miR-1291, hsa-miR-1295a, hsa-miR-1295b-3p, hsa-miR-1296-5p, hsa-miR-1299, hsa-miR-1301-3p, hsa-miR-1303, hsa-miR-1304-3p, hsa-miR-1305, hsa-miR-1306-3p, hsa-miR-1307-3p, hsa-miR-1307-5p, hsa-miR-130a-3p, hsa-miR-130b-3p, hsa-miR-132-3p, hsa-miR-1321, hsa-miR-1323,
hsa-miR-133a-3p, hsa-miR-133b, hsa-miR-134-5p, hsa-miR-135a-3p, hsa-miR-135b-3p, hsa-miR-136-3p, hsa-miR-136-5p, hsa-miR-137-3p, hsa-miR-138-2-3p, hsa-miR-138-5p, hsa-miR-139-3p, hsa-miR-139-5p, hsa-miR-140-3p, hsa-miR-140-5p, hsa-miR-141-3p, hsa-miR-142-3p, hsa-miR-142-5p, hsa-miR-143-3p, hsa-miR-143-5p, hsa-miR-144-3p, hsa-miR-145-3p, hsa-miR-145-5p, hsa-miR-1469, hsa-miR-146a-5p, hsa-miR-146b-5p,
hsa-miR-1471, hsa-miR-148a-3p, hsa-miR-148b-3p, hsa-miR-149-3p, hsa-miR-149-5p, hsa-miR-150-3p, hsa-miR-150-5p, hsa-miR-151a-3p, hsa-miR-151a-5p, hsa-miR-151b, hsa-miR-152-3p, hsa-miR-153-3p, hsa-miR-1539, hsa-miR-154-5p, hsa-miR-155-5p, hsa-miR-1587, hsa-miR-15a-5p, hsa-miR-15b-5p, hsa-miR-16-5p, hsa-miR-17-3p, hsa-miR-17-5p, hsa-miR-181a-3p, hsa-miR-181a-5p, hsa-miR-181b-5p, hsa-miR-181c-3p,
hsa-miR-181c-5p, hsa-miR-181d-5p, hsa-miR-1825, hsa-miR-183-3p, hsa-miR-184, hsa-miR-185-5p, hsa-miR-186-3p, hsa-miR-186-5p, hsa-miR-187-5p, hsa-miR-188-5p, hsa-miR-18b-3p, hsa-miR-1909-5p, hsa-miR-191-3p, hsa-miR-1914-3p, hsa-miR-1915-3p, hsa-miR-192-5p, hsa-miR-193a-3p, hsa-miR-193a-5p, hsa-miR-193b-3p, hsa-miR-193b-5p, hsa-miR-194-3p, hsa-miR-194-5p, hsa-miR-195-3p, hsa-miR-195-5p, hsa-miR-197-3p,
hsa-miR-197-5p, hsa-miR-1972, hsa-miR-1973, hsa-miR-198, hsa-miR-199a-3p, hsa-miR-199a-5p, hsa-miR-19a-3p, hsa-miR-19b-3p, hsa-miR-200a-5p, hsa-miR-200b-5p, hsa-miR-202-3p, hsa-miR-204-3p, hsa-miR-204-5p, hsa-miR-206, hsa-miR-20a-5p, hsa-miR-20b-5p, hsa-miR-21-3p, hsa-miR-21-5p, hsa-miR-210-3p, hsa-miR-211-3p, hsa-miR-211-5p, hsa-miR-2114-3p, hsa-miR-2116-3p, hsa-miR-2117, hsa-miR-212-3p,
hsa-miR-214-3p, hsa-miR-218-5p, hsa-miR-219a-2-3p, hsa-miR-219a-5p, hsa-miR-22-3p, hsa-miR-22-5p, hsa-miR-221-3p, hsa-miR-222-3p, hsa-miR-223-3p, hsa-miR-224-5p, hsa-miR-2276-3p, hsa-miR-2277-3p, hsa-miR-2278, hsa-miR-2392, hsa-miR-23a-3p, hsa-miR-23a-5p, hsa-miR-23b-3p, hsa-miR-23c, hsa-miR-24-3p, hsa-miR-2467-3p, hsa-miR-25-3p, hsa-miR-26a-5p, hsa-miR-26b-3p, hsa-miR-26b-5p, hsa-miR-27a-3p,
hsa-miR-27b-3p, hsa-miR-28-3p, hsa-miR-28-5p, hsa-miR-2861, hsa-miR-296-3p, hsa-miR-296-5p, hsa-miR-298, hsa-miR-29a-3p, hsa-miR-29b-3p, hsa-miR-29c-3p, hsa-miR-29c-5p, hsa-miR-301a-3p, hsa-miR-3064-5p, hsa-miR-3065-5p, hsa-miR-30a-3p, hsa-miR-30a-5p, hsa-miR-30b-3p, hsa-miR-30b-5p, hsa-miR-30c-1-3p, hsa-miR-30c-2-3p, hsa-miR-30c-5p, hsa-miR-30d-3p, hsa-miR-30d-5p, hsa-miR-30e-3p, hsa-miR-30e-5p,
hsa-miR-31-5p, hsa-miR-3121-3p, hsa-miR-3122, hsa-miR-3124-5p, hsa-miR-3125, hsa-miR-3127-5p, hsa-miR-3130-3p, hsa-miR-3131, hsa-miR-3132, hsa-miR-3135b, hsa-miR-3137, hsa-miR-3138, hsa-miR-3141, hsa-miR-3146, hsa-miR-3147, hsa-miR-3148, hsa-miR-3149, hsa-miR-3150b-5p, hsa-miR-3151-5p, hsa-miR-3154, hsa-miR-3155a, hsa-miR-3155b, hsa-miR-3156-5p, hsa-miR-3158-5p, hsa-miR-3161,
hsa-miR-3162-3p, hsa-miR-3162-5p, hsa-miR-3163, hsa-miR-3164, hsa-miR-3173-3p, hsa-miR-3174, hsa-miR-3176, hsa-miR-3177-3p, hsa-miR-3180-3p, hsa-miR-3180-5p, hsa-miR-3185, hsa-miR-3186-3p, hsa-miR-3187-5p, hsa-miR-3188, hsa-miR-3189-3p, hsa-miR-3189-5p, hsa-miR-3190-3p, hsa-miR-3193, hsa-miR-3194-5p, hsa-miR-3195, hsa-miR-3196, hsa-miR-3197, hsa-miR-3198, hsa-miR-32-3p, hsa-miR-3202,
hsa-miR-320a-3p, hsa-miR-320b, hsa-miR-320c, hsa-miR-320d, hsa-miR-320e, hsa-miR-324-3p, hsa-miR-324-5p, hsa-miR-328-3p, hsa-miR-330-3p, hsa-miR-331-3p, hsa-miR-335-3p, hsa-miR-335-5p, hsa-miR-338-3p, hsa-miR-338-5p, hsa-miR-339-3p, hsa-miR-33a-5p, hsa-miR-33b-3p, hsa-miR-340-5p, hsa-miR-342-3p, hsa-miR-345-3p, hsa-miR-345-5p, hsa-miR-34a-5p, hsa-miR-34b-5p, hsa-miR-3605-5p, hsa-miR-3606-3p,
hsa-miR-361-3p, hsa-miR-361-5p, hsa-miR-3610, hsa-miR-3614-5p, hsa-miR-3615, hsa-miR-3616-3p, hsa-miR-3617-5p, hsa-miR-3619-5p, hsa-miR-362-5p, hsa-miR-3620-3p, hsa-miR-3620-5p, hsa-miR-3621, hsa-miR-3622a-5p, hsa-miR-3622b-5p, hsa-miR-363-3p, hsa-miR-3646, hsa-miR-3648, hsa-miR-3651, hsa-miR-3652, hsa-miR-3654, hsa-miR-3659, hsa-miR-365a-3p, hsa-miR-365a-5p, hsa-miR-365b-5p, hsa-miR-3660,
hsa-miR-3663-3p, hsa-miR-3663-5p, hsa-miR-3665, hsa-miR-3666, hsa-miR-3667-5p, hsa-miR-3675-3p, hsa-miR-3679-3p, hsa-miR-3679-5p, hsa-miR-3680-3p, hsa-miR-3682-3p, hsa-miR-3689a-5p, hsa-miR-3689f, hsa-miR-3692-5p, hsa-miR-370-3p, hsa-miR-3713, hsa-miR-371a-5p, hsa-miR-371b-5p, hsa-miR-373-3p, hsa-miR-373-5p, hsa-miR-374a-5p, hsa-miR-374b-5p, hsa-miR-374c-5p, hsa-miR-376a-3p, hsa-miR-376c-3p, hsa-miR-377-3p,
hsa-miR-378a-3p, hsa-miR-378a-5p, hsa-miR-378b, hsa-miR-378c, hsa-miR-378d, hsa-miR-378e, hsa-miR-378f, hsa-miR-378g, hsa-miR-378i, hsa-miR-378j, hsa-miR-379-5p, hsa-miR-381-3p, hsa-miR-381-5p, hsa-miR-382-5p, hsa-miR-383-5p, hsa-miR-3907, hsa-miR-3911, hsa-miR-3915, hsa-miR-3917, hsa-miR-3918, hsa-miR-3925-5p, hsa-miR-3926, hsa-miR-3934-3p, hsa-miR-3934-5p, hsa-miR-3935,
hsa-miR-3937, hsa-miR-3940-5p, hsa-miR-3944-5p, hsa-miR-3945, hsa-miR-3960, hsa-miR-3976, hsa-miR-3978, hsa-miR-409-3p, hsa-miR-410-3p, hsa-miR-421, hsa-miR-422a, hsa-miR-423-3p, hsa-miR-423-5p, hsa-miR-424-3p, hsa-miR-424-5p, hsa-miR-425-3p, hsa-miR-425-5p, hsa-miR-4251, hsa-miR-4253, hsa-miR-4257, hsa-miR-4259, hsa-miR-4260, hsa-miR-4261, hsa-miR-4267, hsa-miR-4269,
hsa-miR-4270, hsa-miR-4271, hsa-miR-4274, hsa-miR-4280, hsa-miR-4281, hsa-miR-4282, hsa-miR-4284, hsa-miR-4286, hsa-miR-4291, hsa-miR-4294, hsa-miR-4296, hsa-miR-4298, hsa-miR-4299, hsa-miR-4300, hsa-miR-4303, hsa-miR-4304, hsa-miR-4306, hsa-miR-4307, hsa-miR-431-3p, hsa-miR-4310, hsa-miR-4311, hsa-miR-4312, hsa-miR-4313, hsa-miR-4314, hsa-miR-4315,
hsa-miR-4316, hsa-miR-4317, hsa-miR-4319, hsa-miR-432-5p, hsa-miR-4322, hsa-miR-4323, hsa-miR-4324, hsa-miR-4327, hsa-miR-4328, hsa-miR-4418, hsa-miR-4421, hsa-miR-4422, hsa-miR-4425, hsa-miR-4428, hsa-miR-4429, hsa-miR-4430, hsa-miR-4433a-3p, hsa-miR-4433a-5p, hsa-miR-4434, hsa-miR-4436a, hsa-miR-4436b-3p, hsa-miR-4436b-5p, hsa-miR-4441, hsa-miR-4442, hsa-miR-4443,
hsa-miR-4444, hsa-miR-4446-3p, hsa-miR-4447, hsa-miR-4449, hsa-miR-4450, hsa-miR-4451, hsa-miR-4455, hsa-miR-4458, hsa-miR-4462, hsa-miR-4463, hsa-miR-4465, hsa-miR-4466, hsa-miR-4468, hsa-miR-4470, hsa-miR-4472, hsa-miR-4476, hsa-miR-4478, hsa-miR-4481, hsa-miR-4482-3p, hsa-miR-4483, hsa-miR-4484, hsa-miR-4485-3p, hsa-miR-4486, hsa-miR-4487, hsa-miR-4488,
hsa-miR-4489, hsa-miR-4494, hsa-miR-4496, hsa-miR-4497, hsa-miR-4498, hsa-miR-4499, hsa-miR-4502, hsa-miR-4505, hsa-miR-4506, hsa-miR-4507, hsa-miR-4508, hsa-miR-4513, hsa-miR-4514, hsa-miR-4515, hsa-miR-4516, hsa-miR-4519, hsa-miR-451a, hsa-miR-452-5p, hsa-miR-4522, hsa-miR-4526, hsa-miR-4530, hsa-miR-4531, hsa-miR-4534, hsa-miR-4535, hsa-miR-4538,
hsa-miR-4539, hsa-miR-455-5p, hsa-miR-4632-5p, hsa-miR-4633-5p, hsa-miR-4634, hsa-miR-4636, hsa-miR-4638-5p, hsa-miR-4640-3p, hsa-miR-4640-5p, hsa-miR-4642, hsa-miR-4644, hsa-miR-4646-5p, hsa-miR-4647, hsa-miR-4648, hsa-miR-4649-3p, hsa-miR-4651, hsa-miR-4653-3p, hsa-miR-4654, hsa-miR-4655-3p, hsa-miR-4655-5p, hsa-miR-4656, hsa-miR-4657, hsa-miR-4658, hsa-miR-4659a-3p, hsa-miR-4660,
hsa-miR-4664-3p, hsa-miR-4665-3p, hsa-miR-4665-5p, hsa-miR-4666b, hsa-miR-4667-5p, hsa-miR-4668-5p, hsa-miR-4669, hsa-miR-4672, hsa-miR-4673, hsa-miR-4675, hsa-miR-4676-5p, hsa-miR-4682, hsa-miR-4684-3p, hsa-miR-4685-5p, hsa-miR-4687-3p, hsa-miR-4688, hsa-miR-4689, hsa-miR-4690-5p, hsa-miR-4695-5p, hsa-miR-4697-5p, hsa-miR-4698, hsa-miR-4700-5p, hsa-miR-4701-3p, hsa-miR-4701-5p, hsa-miR-4706,
hsa-miR-4707-3p, hsa-miR-4707-5p, hsa-miR-4709-3p, hsa-miR-4710, hsa-miR-4713-3p, hsa-miR-4716-3p, hsa-miR-4716-5p, hsa-miR-4717-3p, hsa-miR-4721, hsa-miR-4725-3p, hsa-miR-4725-5p, hsa-miR-4726-5p, hsa-miR-4727-3p, hsa-miR-4728-3p, hsa-miR-4728-5p, hsa-miR-4731-3p, hsa-miR-4732-5p, hsa-miR-4733-5p, hsa-miR-4734, hsa-miR-4737, hsa-miR-4738-3p, hsa-miR-4739, hsa-miR-4740-3p, hsa-miR-4740-5p, hsa-miR-4741,
hsa-miR-4743-5p, hsa-miR-4745-5p, hsa-miR-4746-3p, hsa-miR-4746-5p, hsa-miR-4747-5p, hsa-miR-4748, hsa-miR-4749-3p, hsa-miR-4749-5p, hsa-miR-4750-5p, hsa-miR-4753-5p, hsa-miR-4755-3p, hsa-miR-4758-3p, hsa-miR-4758-5p, hsa-miR-4762-3p, hsa-miR-4763-3p, hsa-miR-4764-5p, hsa-miR-4767, hsa-miR-4768-3p, hsa-miR-4769-3p, hsa-miR-4769-5p, hsa-miR-4770, hsa-miR-4773, hsa-miR-4776-5p, hsa-miR-4778-5p, hsa-miR-4783-3p,
hsa-miR-4784, hsa-miR-4787-3p, hsa-miR-4787-5p, hsa-miR-4788, hsa-miR-4793-3p, hsa-miR-4793-5p, hsa-miR-4800-5p, hsa-miR-483-3p, hsa-miR-483-5p, hsa-miR-484, hsa-miR-485-3p, hsa-miR-486-5p, hsa-miR-487b-3p, hsa-miR-488-3p, hsa-miR-490-3p, hsa-miR-490-5p, hsa-miR-493-3p, hsa-miR-494-3p, hsa-miR-495-3p, hsa-miR-497-5p, hsa-miR-498-5p, hsa-miR-499a-5p, hsa-miR-5001-5p, hsa-miR-5003-3p, hsa-miR-5003-5p,
hsa-miR-5006-5p, hsa-miR-5008-5p, hsa-miR-500a-3p, hsa-miR-500a-5p, hsa-miR-501-3p, hsa-miR-501-5p, hsa-miR-5010-5p, hsa-miR-502-3p, hsa-miR-505-3p, hsa-miR-505-5p, hsa-miR-508-5p, hsa-miR-5088-5p, hsa-miR-509-5p, hsa-miR-5090, hsa-miR-5093, hsa-miR-510-5p, hsa-miR-5100, hsa-miR-512-3p, hsa-miR-513a-3p, hsa-miR-513a-5p, hsa-miR-513b-5p, hsa-miR-513c-5p, hsa-miR-514a-5p, hsa-miR-514b-5p, hsa-miR-516a-5p,
hsa-miR-516b-5p, hsa-miR-517-5p, hsa-miR-5187-5p, hsa-miR-5189-5p, hsa-miR-518a-5p, hsa-miR-518c-5p, hsa-miR-518e-5p, hsa-miR-5190, hsa-miR-5191, hsa-miR-5194, hsa-miR-5195-3p, hsa-miR-5195-5p, hsa-miR-5196-5p, hsa-miR-519e-5p, hsa-miR-520b-3p, hsa-miR-520d-3p, hsa-miR-520e-3p, hsa-miR-525-5p, hsa-miR-526b-5p, hsa-miR-532-3p, hsa-miR-532-5p, hsa-miR-539-5p, hsa-miR-542-5p, hsa-miR-548a-5p, hsa-miR-548ae-3p,
hsa-miR-548ai, hsa-miR-548aj-3p, hsa-miR-548aj-5p, hsa-miR-548am-5p, hsa-miR-548ap-3p, hsa-miR-548ap-5p, hsa-miR-548aq-5p, hsa-miR-548as-5p, hsa-miR-548av-5p, hsa-miR-548c-3p, hsa-miR-548d-5p, hsa-miR-548f-3p, hsa-miR-548g-3p, hsa-miR-548n, hsa-miR-548q, hsa-miR-548x-3p, hsa-miR-550a-3-5p, hsa-miR-550a-5p, hsa-miR-550b-2-5p, hsa-miR-551b-5p, hsa-miR-557, hsa-miR-5571-3p, hsa-miR-5571-5p, hsa-miR-5572, hsa-miR-5580-3p,
hsa-miR-5581-5p, hsa-miR-5583-5p, hsa-miR-5584-5p, hsa-miR-5585-3p, hsa-miR-5587-5p, hsa-miR-563, hsa-miR-564, hsa-miR-5684, hsa-miR-5685, hsa-miR-5696, hsa-miR-570-3p, hsa-miR-5701, hsa-miR-5703, hsa-miR-5708, hsa-miR-572, hsa-miR-5739, hsa-miR-574-3p, hsa-miR-574-5p, hsa-miR-575, hsa-miR-5787, hsa-miR-583, hsa-miR-584-5p, hsa-miR-590-5p, hsa-miR-593-3p, hsa-miR-595,
hsa-miR-598-3p, hsa-miR-601, hsa-miR-602, hsa-miR-604, hsa-miR-605-5p, hsa-miR-6068, hsa-miR-6069, hsa-miR-6073, hsa-miR-6074, hsa-miR-6075, hsa-miR-6076, hsa-miR-6081, hsa-miR-6083, hsa-miR-6084, hsa-miR-6085, hsa-miR-6086, hsa-miR-6088, hsa-miR-6089, hsa-miR-6090, hsa-miR-610, hsa-miR-6124, hsa-miR-6125, hsa-miR-6126, hsa-miR-6127, hsa-miR-6129,
hsa-miR-613, hsa-miR-6130, hsa-miR-6131, hsa-miR-6132, hsa-miR-6133, hsa-miR-6134, hsa-miR-616-3p, hsa-miR-6165, hsa-miR-617, hsa-miR-622, hsa-miR-623, hsa-miR-625-3p, hsa-miR-627-5p, hsa-miR-629-3p, hsa-miR-629-5p, hsa-miR-630, hsa-miR-631, hsa-miR-634, hsa-miR-636, hsa-miR-638, hsa-miR-640, hsa-miR-642a-3p, hsa-miR-642b-3p, hsa-miR-648, hsa-miR-650,
hsa-miR-6500-3p, hsa-miR-6500-5p, hsa-miR-6503-3p, hsa-miR-6507-3p, hsa-miR-6507-5p, hsa-miR-6508-5p, hsa-miR-6509-5p, hsa-miR-6510-5p, hsa-miR-6511a-5p, hsa-miR-6511b-5p, hsa-miR-6512-5p, hsa-miR-6515-3p, hsa-miR-6515-5p, hsa-miR-652-3p, hsa-miR-652-5p, hsa-miR-654-5p, hsa-miR-658, hsa-miR-659-3p, hsa-miR-660-5p, hsa-miR-662, hsa-miR-663a, hsa-miR-663b, hsa-miR-664a-3p, hsa-miR-664a-5p, hsa-miR-664b-3p,
hsa-miR-664b-5p, hsa-miR-665, hsa-miR-670-5p, hsa-miR-671-5p, hsa-miR-6716-5p, hsa-miR-6717-5p, hsa-miR-6718-5p, hsa-miR-6720-3p, hsa-miR-6722-3p, hsa-miR-6724-5p, hsa-miR-7-5p, hsa-miR-708-5p, hsa-miR-711, hsa-miR-718, hsa-miR-744-5p, hsa-miR-758-5p, hsa-miR-760, hsa-miR-762, hsa-miR-765, hsa-miR-766-3p, hsa-miR-766-5p, hsa-miR-769-3p, hsa-miR-769-5p, hsa-miR-770-5p, hsa-miR-873-5p,
hsa-miR-874-3p, hsa-miR-877-5p, hsa-miR-885-5p, hsa-miR-887-3p, hsa-miR-892b, hsa-miR-9-3p, hsa-miR-9-5p, hsa-miR-920, hsa-miR-921, hsa-miR-92a-3p, hsa-miR-92b-3p, hsa-miR-93-5p, hsa-miR-933, hsa-miR-934, hsa-miR-936, hsa-miR-937-3p, hsa-miR-937-5p, hsa-miR-939-5p, hsa-miR-940, hsa-miR-98-3p, hsa-miR-98-5p, hsa-miR-99a-5p, hsa-miR-99b-3p, hsa-miR-99b-5p

microRNA set: arachnoid mater
